dCTP deaminase activity
Rattus norvegicus, Gene Ontology annotations

Catalysis of the reaction: dCTP + H2O + H+ = dUTP + NH4+.

Identifier: GO:0008829
Parent terms: is a hydrolase activity, acting on carbon-nitrogen (but not peptide) bonds, in cyclic amidines; is a deaminase activity
Aspect: molecular function
Evidence codes: IEA electronic annotation; ISO sequence orthology

Genes annotated directly (1):
- Cdadc1 (cytidine and dCMP deaminase domain containing 1): enables, IEA; ISO
